Organism: Homo sapiens
Source: Harmonizome dataset Klijn et al., Nat. Biotechnol., 2015 Cell Line Gene Expression Profiles
Set type: cell line
Association: gene-cell line associations by differential expression of gene across cell lines
Measurement: gene expression by RNA-seq

High expression (1034):
RPL13AP20 CFAP298 LRRC70 IPO11 ZGRF1 C8orf58 PROCR AP4B1 RHOC PLCD4 SNHG11 SLC46A3 ARHGEF3 IGF2BP3 SUSD5 RTCA SCARF1 MSANTD2 SNHG20 EGFL7 CDC14A PHTF1 PSMA5 SNORA60 PSMD13
SLC24A1 BCAR1 SNORA71E QTRT2 PKIG UTP25 AP4B1-AS1 FEZ2 SNRK BCL6B ESAM TMEM39B APLN ANGPT2 EIF4A3 PRR29 THSD1 DRP2 CCDC15 THAP10 MLKL TM4SF1 YES1 CARD8-AS1 FKBP1A
TNFRSF10A ACOX2 STRIP1 MOCS2 PNP WDR77 LOC100507283 SCARNA16 HECW2 SORBS3 ATP5PB HEY1 CAPZA1 SNX29 SOX7 PHACTR2 DIMT1 SNX7 THOC5 MRPL1 ROBO3 AIMP2 SLC25A24 CTTNBP2NL FAAHP1
TMEM88 DDX20 PRPF38B ARAP3 FAM43A LARP7 TTC7B ALAS1 FKBP1A-SDCBP2 EBNA1BP2 MPZL3 MTRF1L AMPD2 ST7L SEC14L1 PPP2R2A RTN4RL2 SF3A3 LEKR1 NOS3 MRPL52 RPL26L1 SLC16A1-AS1 JAK1 KIAA1191
ATG9B THAP1 PPM1J CMSS1 CASS4 EMP1 NDUFAF2 CDC42EP2 TAF13 UTP15 PLEKHG5 BCAS2 TNFRSF10A-DT TUBB6 PPM1F MERTK LRIG2 RSU1 PPP1R3B CCNH BTF3 GNAI3 FRY PRKCE LOC728024
ALKBH8 LOC100507507 SNORD63 ATXN7L2 COG5 NUP42 RBM22 MCAM RIOK2 ARHGAP24 SCP2 PSRC1 RASIP1 DCLRE1B NRAS TXNRD2 WDR47 PINX1 ORAI1 RNF216P1 LOC100286925 VAMP5 OSCAR DDX55 MAK16
ITGA10 PFDN1 PCDH12 CLSPN CENPK LOC100506014 LSM10 CSNK1A1 TAF9 CTNNBIP1 SACS TIPARP CCDC86 DPH5 NOP16 SLC16A1 HSPA8 MRPS22 LOC257396 CYCS CARD8 ACD JAM3 SPRY1 TMEM167B
DCTN6 WDR3 UACA ARHGAP31 IFTAP SETD9 LOC100507554 ZYX KLHL18 LOC100130428 LAMTOR5 TIPIN NEIL2 DNAJC2 NIP7 UAP1 ALS2 LSM5 MALSU1 CSDE1 UROD LOC100506674 LRRC49 CTU2 ENC1
SUGT1 N4BP2 ABCA15P USP4 TECPR1 NOD1 MXD3 ZNF438 PRELID1 GEMIN5 MCFD2 BZW1 COPS6 MTMR9 GARRE1 CFL1 ZCCHC2 VEPH1 PRKCH NUDT13 CCDC85C FAF2 GNL2 PDPR INTS9
FLJ44635 CCAR2 TMEM109 STXBP3 TYW3 C5orf24 YRDC SH3TC1 NOL11 DUSP1 POLB MAST4 TMEM170A THOC3 SNORA13 SPRED3 PLXNA2 SNORD57 PPIL3 SNORD96A SASS6 ZPR1 ZEB1 PITPNC1 TTI2
PWP1 PHF14 TNFRSF25 CLCC1 CCDC62 GYG1 CWC27 PIP4P2 PIGL CFLAR-AS1 CHORDC1 LOC727896 C1orf52 PSMB2 ZNF175 CEPT1 SNORD58A ACRV1 SLC38A2 SNORD30 EIF2B3 ANKRD31 SNORD18B POLR3G ELP3
SNORA1 RIPOR1 RILP SMG6 BCAP29 SNORD29 C20orf96 NOP10 RCHY1 CHEK1 LOC728975 TPK1 TPD52L2 RNA28S5 AKAP12 ARRDC3-AS1 CFDP1 SLC35F2 ZNF354B CCZ1B MRPS18C DNAAF5 STEAP1 RALA RGS3
POMP DUS4L STK40 MCMBP MIR93 CIP2A STN1 FLJ42351 STIP1 TTC4 GNPDA1 BAG3 RAG2 MRPL15 PALS2 PTCD2 SNORD103B LOC283922 SNORD22 RPL23AP7 DMC1 TCP10L MROH7-TTC4 HIGD2A URB1-DT
CLP1 DNAJC24 PNPT1 MIX23 TNFRSF10D TMEM237 UBXN8 LTBP2 BMP8A GP6 CHMP7 SFR1 PRPF19 SNORA5A WRN MACF1 MYEOV VDAC3 MYO10 MIR106B RP9P HARS1 KATNBL1P6 NPM1 RGS20
TPM3 EIF2B1 PPIH DHDDS SPATA1 TRMT13 SPRYD7 RSAD1 SNORD68 UTP4 PSMA4 HMOX2 AIRIM SEMA6B PTPRM KLF2 SNORD19B NRGN SNORA40 STING1 MCIDAS RIOX2 WDR19 CCZ1 PKN3
NEK10 R3HCC1 PEAR1 SNORA71B MSRA NOP56 SNRNP40 ACOT7 ETF1 SLC12A6 KPNA4 DLGAP1-AS2 CDC23 SPAG17 FAM241A KLF6 RWDD2B MRPS28 LUZP1 EXTL2 SLC71A1 RPP40 ZNF35 NOL9 TTC1
DUSP7 LOC440600 TMEM126A RABEPK TRAPPC3 SNORD75 RUVBL1 RPF1 DLL4 KARS1 IGF2BP2 SWAP70 HPDL TMEM126B HTR7P1 HSCB SMIM12 ANAPC13 DNMBP-AS1 HARS2 HSF1 ZNF114 HSPA9 GLTP SNORD23
CIBAR1 MIR25 DUSP6 IKBKB KCTD9 VPS37A DNAJA1 SCRN1 EIF5 DDX19B PPWD1 CC2D2B ZC3HC1 DPYSL2 USP12 DNMBP SNORA71C SNORD38B VPS4A CHCHD4 UTP11 COXFA4 NBPF15 SNORD15B METTL3
SNORA5C RNF166 KDM4D BZW2 MRPL22 BRAT1 PHAX LOC100506286 NPHP3-AS1 NSFL1C SMAD1 PTGDR2 PLEKHG1 PCOTH RAD54L GRK5 GOT2 EIF2B2 PPP2CB OSTF1 SRP19 SNORA51 SRFBP1 POLR1F ANPEP
RIDA USP54 CDC123 PRKAG2 CHIC2 RICTOR GDAP2 INTS15 PGF ABHD10 DLAT SPACDR TIPARP-AS1 XRCC4 SCAMP1-AS1 SAP30BP MOV10 LOC554249 SARS1 LOC646999 FBXO43 SNORA67 TSC22D2 SNORD73A CACHD1
EDEM2 TOP1 PARP3 HSPA4 TMCC1-DT SIKE1 PLTP SNORD51 SNORA18 MBNL2 SLC35A4 PPID TCAF2 ITGB1BP1 ITSN1 CCDC90B ZFP69B MAP4K4 BIN1 POGLUT1 BCL10 PSMC3 CCDC13 FAM131A LOC646626
HUS1 CHEK2 TRIP13 HHEX KCNC4 CDCA7L EXOC2 LTV1 RBM44 BCS1L LYL1 ST6GALNAC4 POLR3D APOLD1 MED19 PEAK1 STK25 SNORA71A VPS36 NXF1 CDCA2 SLC39A14 CTPS1 SNORD31 NMD3
GRPEL1 PSMG3 PSTK TEAD4 LARS1 CETN3 PBK ERI1 ERGIC1 PTPRB SNHG1 MAP2K6 PRDM10-DT MECOM SNORA9 LOC100128908 IFITM2 SNORA64 SNHG15 SNORD5 MPHOSPH6 TRAF6 PRPSAP1 PCGF6 CEP290
C1QTNF9B SBDSP1 IFT56 ABCE1 SNORA52 MAP4K2 CYB5R2 UIMC1 ZNF408 MAPK11 ZSWIM6 COPS5 HBEGF RNF216 CDCP1 SELENOH GFM1 ARL6 SSR3 FREY1 TMEM91 EXOC3L1 AP3M2 SNORD45B BRIX1
WDR12 SNORA3B AK2 MIR324 ODAD3 SNORD14E LRRFIP1 REEP4 SNORD27 FSCN1 ZNF222 CFLAR NUDCD2 SPTBN5 CCDC25 RNASEH1-DT SNORA3A ADGRG4 SNPH GATA2 GUSBP1 MAP3K11 POLR2L SYNJ1 PIGY
EHD4 ARMC8 NEK3 SSRP1 TSLIG1 PRXL2C DNAJC13 PDLIM2 DELE1 E2F4 PBDC1 ZNF26 SNORD58B SDCBP2-AS1 RAP1GDS1 RRN3P3 ZNF235 SASH1 EFHC1 BATF2 NSMAF ECE1 SDHAF2 NAT10 KCTD12
PVR CATSPER3 DOCK10 RAPSN NUDT7 EIF2S1 SNORD50A PSMD2 EXTL3 SNORD110 RABGGTB FZD4 SMARCAL1 BCCIP GTF2E2 NAGS SNORD86 ADSL MBLAC2 GON7 KIF2A PHF5A CHKB-DT DPF2 ETS1
AKAP10 SIGIRR NUDCD1 KATNBL1 WDR36 CUL2 SNORD50B DCAF13 SNORA25 DPH2 RAB11A UBA6-DT FGF7P3 MRPS30 ACAT1 SNORD56 TUBB3 EMC3-AS1 PRKACB WHAMMP3 TRIM7 KIF9 SNORD14C AMPD1 DNTTIP2
AP2S1 FHL1 GPSM3 DPP9 MORN3 POC5 BNIP1 UBE2V1 CCT6A GTF2H3 MORN4 MAP3K7 CARD6 SF3B6 NEK11 IFT57 SPRY4 DUSP12 PXN CNIH3 TIMMDC1 LYAR ABCF2 ZBED3-AS1 FMC1
OTUD6B BFSP1 TIMM22 WARS2 KIRREL2 DNTTIP1 NUTM2A-AS1 TRAPPC2L FLACC1 RELA ATG3 PEDS1-UBE2V1 RNF25 CFAP57 CHD1 C1orf216 EXO5 WASHC2A TMEM231 RP9 ATL3 SNORD103A HMMR ZDHHC4 TMEM87B
DNAJC18 MRPL47 PSMD7 RECQL ASL PARGP1 SNAPC2 ESF1 CHST6 SNORD28 WDCP LOC401010 TOLLIP-DT NBPF11 ENKUR CAP1 TWF2 ZNRD2 C9orf43 LRRC40 HEXB SNORD101 RNF138P1 RPL17 GNAT2
SNORA32 NAA40 WDR75 NUP85 ZNF233 SNORA16A YWHAEP1 EXOC1 PDCD2 PDCD10 SNORD77 IFRD1 TFAM LOC100506257 PTPN12 TIGD4 DCAF13P3 HNRNPAB BDP1 INPP5F DBNDD2 HARBI1 TMEM67 PLPBP ATP11C
SIRAL1 ERCC8 RNPC3 LOC100268168 GNL3 MRPL11 SUV39H2 ABHD5 CFAP20 NIT2 SNORD20 TOMM7 ELOC SNORA8 PSMA1 USP15 ANK2 RTCA-AS1 SNORA72 SBDS ZSCAN5A DNAAF1 GPAT3 CEP126 ELK3
DYNC1H1 MRPL46 AFG1L NAE1 DPH3 HYAL3 NYAP1 PMS2 CDCA5 DDX21 SNORD36A LOC100507462 ODF2L ACAD8 MRTO4 SYNPO BTBD18 CC2D2A POLR3F SNORD46 DPP9-AS1 MRPL3 SLC4A9 SPHK1 SRP14-DT
CCNO IDH3B RAP1A DIS3 SSBP1 ASAP1 CA13 MPLKIP ATP1B3 PLEKHA8P1 PABPC4 APLP2 PPM1N CYB561D1 SNORD54 FHOD1 CD68 DZIP3 CCNB1 PAK1IP1 NPFF TMA16 ZCCHC4 RRP9 CDC42EP3
ARL2BP LILRB3 LOC100128416 SNORD14D GINS4 CRYBG3 RAPGEF1 LOC100506136 NUP54 NOP58 ZNF3 DDX41 HIPK1 TAF7 EIF4G2 LOC100506083 PARVB GLMN CKLF-CMTM1 SYS1-DBNDD2 ANKMY2 RGS19 SFXN4 RNF32 AXDND1
EIF3J MTA2 FBXL2 CENPN PSMC2 ZRANB2 CSNK2A3 POGLUT3 HSP90AB2P USP2-AS1 CCDC82 FAM107B BNIP3L MYCBP SMG1P2 PELO LINC01011 NOL6 SNORD67 TCP1 NCEH1 POLE2 GPX1 TOE1 PLPP5
CDC20 SELENOT GJA9-MYCBP SNORD26 MGAT4A SNORD55 SCAMP5 HNRNPH1 COMMD9 SMOX ZCCHC10 CBX3 BBS9 COA7 HDAC1 DYNC1LI1 PLAUR CKLF C1QTNF6 HIKESHI PNO1 DOCK6 MAGOH CASKIN2 JUN
MIR186 CENPE DDX56 GATB OCIAD2 PRR7-AS1 TRMT1 TOR2A TSSC4 GABPB1 SDCBP2 RNF138 CELF1 GUSBP4 NLRP1 SNORD2 GOLGA7 RMDN1 TSPAN5 ZWILCH DYNC2H1 CD99P1 ADRM1 LOC100507053 KLF10
CYB5D1 SNORD100 SLC25A32 OASL GTF3C6 TXLNA GTF3C3 LSM1 PSMB6 GFOD1 CAPRIN2 SLC20A1 RBM28 BANP CEP57L1 RAP2B TXNDC9 CWF19L2 TRIM35 PSMB7 PSMC1 PPP3CC FAM53C EIF3I ZNF480
LYRM7 AMDHD1 FBXO16 PSMC6 GLIPR1L1 LANCL2 LOC284009 RAD17 SLC23A3 TMSB4X ADAM32 ROPN1L SNORA33 TMEM35B SLC4A7 SLC25A22 UQCC5 ITGAX INTS12 NDUFAB1 ZNF271P RNF19B RASA2 TTLL9 G3BP1
TIMCC FCF1 NDUFS3 PTDSS2 EI24 TRAPPC13 USF1 CCDC66 ARHGAP29

Low expression (554):
TMEM185A, RETREG3, SOCS7, SURF1, ZDHHC21, FBXO44, AKT2, LRRC37A2, PARD6B, PIK3R2, SLC25A46, MYLIP, DGCR6, PRNP, GJD3, MMAB, RUNDC1, CREG1, ZHX2, TSC22D3, SH3BP1, MAP3K9, TMEM216, CARMIL1, PAIP2B,
RNASET2, ZNF558, PPP1CB, FBXO6, MRTFB, ORMDL3, DIP2C, DOCK11, CTPS2, LOC100506411, RDM1, RNF168, MSL1, IL11RA, ENO2, TMEM198, NDRG1, STARD4, MLLT6, CHPF, SPTB, SYNE3, REPS2, CLMN, MYO18A,
EIF2AK3, PCNX2, PIP4K2C, DLG1, LINC00999, CHMP2A, FBXO25, NEURL1B, FBXL20, SLC37A4, ZSCAN16, SLC25A4, KLC4, TAF15, CYB561, TP73, CABLES1, PDLIM1, CACNA2D2, TOB2P1, ZNF652, IRS2, TRAF7, INO80B-WBP1, CCDC125,
AP1G2, SCML1, MAP3K2, RND1, TMUB2, RHOB, MVK, ATXN7L3, CD274, BAMBI, PIP4P1, LITAF, PDXK, CYP2U1, EPB41L4B, DYRK2, PTPN3, PDXDC1, ARMH4, MTSS2, SIPA1L2, MOCOS, GALT, SLC37A1, EIF4E3,
RDH14, WBP1, MED12L, LRRK1, RPS6KA2, YIPF2, PRDX2, SLC25A39, KIF21B, SVIP, RAB11FIP4, TRIB2, LMBRD1, B4GALT4, MYO7A, VPS25, ZNF585A, GOLGA2P5, ZNF687, RAP1GAP, CD101, NBR1, DHX8, DTX3, FBXW4,
GLUL, CKB, VDR, PELI3, C6orf47, LSS, BMF, GPR39, CDK18, LYPD1, ZER1, BEGAIN, STAMBP, NUAK1, ANXA6, ROR1, ZNF488, MFNG, CTSH, NT5C1B-RDH14, HSPA12A, PLEKHM3, AFTPH, GPATCH8, LNPK,
VLDLR, ADNP, EPB41L1, PSME1, CFD, PRRG4, ACBD3, PBXIP1, LIG3, ANKS1A, ZNF615, SEL1L3, NAGLU, USP9X, AACS, RETREG2, MED13L, ALKBH5, GATAD2B, ZBTB7B, KLF4, MYEF2, NHS, SRBD1, TMT1A,
FZD6, STARD5, PRKAG1, OBSCN, GPC1, PYGO2, COL9A2, SPECC1, DEMA1, SEMA3A, IGSF3, ERCC6, TUBA4A, DIP2A, AS3MT, GPR179, CPPED1, ITPKC, CCDC149, CAMK2N1, KLHL11, DNM3, MTRNR2L8, FUCA1, SRGAP3,
HEXIM2, RARA, INSIG2, BEST1, IRF2BP1, CELSR2, ABLIM1, SMARCE1, FMR1, ILRUN, NTPCR, LOC100507656, SPATA6L, FAM117A, CC2D1A, ULK2, DCAF7, TGFBR2, ERMP1, PMEPA1, TBC1D2B, PLPP3, RAB5B, SHTN1, PEX6,
TSPAN18, CPQ, TMEM129, BCR, FAS, PIP4K2B, AMOT, SUDS3, COASY, PAG1, YPEL3, SEMA3F, BAIAP2L2, SLC35B2, AKNA, LGR4, SNX18, JARID2, R3HDM2, IGSF8, STX17, CBFA2T2, GAS6-AS1, ATF6B, NDRG2,
ATXN1, SDCCAG8, SHROOM2, USF2, LINC00482, STXBP2, EPB41, PAOX, SNX19, PFKFB2, SLC39A6, LINC00673, UBXN7, TTC9, RFNG, GGNBP2, ACTR1B, GFOD3P, PDAP1, UNC93B1, PTPRU, TRIM59, ARL4C, SH3BP2, LEMD3,
TSPYL1, PSD4, PPM1B, TCP11L2, LBH, DAPK2, S1PR2, JPH4, SLC67A1, PTPN13, IQANK1, RCC2, TP53I11, NEDD9, FAM171A1, CLUHP3, CERS4, RNPEPL1, APOBEC3A, TMEM191A, SLC22A5, MEST, MEIOC, INPP4B, RREB1,
PINK1, EGLN3, CDK19, CISH, BECN1, TSG101, ZNF585B, RIPK4, CNNM3, PFKL, TUBG2, STAT4, BRD10, TUFT1, PYROXD2, FCMR, PLXNB2, RASGRF1, MYO1D, ACTA2, SMAD7, LRRC37BP1, LOC399815, SOCS5, COQ8B,
INTS7, CDC37L1, MKRN1, SOX9, KLHDC8B, NRP1, CCNG2, CASKIN1, SGPL1, PAPPA, OBSL1, AFAP1L2, HLCS, RRAGA, SORL1, ORMDL2, FGFR3, MPC2, MSANTD4, LARGE1, SPOPL, TGFBR1, RING1, EEIG1, C2orf68,
LRIG1, MCM3AP, NPL, ALDH3B1, G2E3, GOLPH3L, ICOSLG, LPCAT2, PPARA, PHKA2, SPIN1, PPP1R3D, PLEKHG3, LPAR5, SPPL3, HNRNPH2, ARHGEF16, ABHD17C, WASHC4, WIPF2, MFSD6, STPG3, CASC3, SLC4A3, MIR4461,
KLHL31, IFT70B, FANCF, CCNJL, FBXW4P1, INAVA, CYP1B1, PIGM, AHDC1, GMPR, AP3S2, CLASP1, GRTP1, SQOR, TESK1, MAN2B1, TCN2, B3GNT7, SLCO3A1, RABGAP1L, AGPAT3, TP53BP2, PLCB2, CLCN4, PGAP3,
PLEKHB1, RNF103, SLC12A8, ARHGAP35, FTH1, PIK3AP1, SLC15A4, TBC1D10A, FGFR4, MX2, TCF7L1, KDM4B, TMEM101, LGALS3BP, MBP, GPRC5B, DHCR24, FOXO6, FOXP1, SLC25A1, PRAF2, RIC1, EFNB2, SYNRG, CYFIP2,
PPP3CA, TAPT1, CCSAP, TGFA, COCH, LAMP3, HLA-F, AOPEP, PRUNE1, CD44, NEDD4L, NUP133, FUT2, IGFBP2, MIEN1, G6PD, HSDL2, PRODH, GPR107, METTL25B, PPM1A, SIPA1L3, EIF1, TAF10, MFAP2,
SNX27, BACH2, FHIP1A, SC5D, IRF5, DGCR2, LGALS9, PARP10, YIPF3, SFT2D2, LINC02210, STARD7, DTX4, PLOD2, EMC9, PYCARD, CHD6, ADAM19, MPP7, ARF2P, SLC16A8, ANKRD36BP1, CDK12, KCNK6, MAPKAPK3,
MYO15A, NIF3L1, TENT5C, WNT9A, RARRES1, DTL, CNP, ZNF672, LASP1NB, KHNYN, FMNL1, ITGA2B, SNAPIN, TTC7A, STAT2, RAB3B, SACK1H, DHRS11, PICK1, CLK2, TOB1, FGD3, KRT10, TBC1D17, ZNF704,
ATOH8, DHTKD1, PDZK1, FZD2, RAB3A, ZNF385C, TSPAN13, MLYCD, SEMA4D, PPP3R1, EPS8L1, HLA-B, ULK1, ZNF772, CEBPD, RNF43, STX1B, SPG11, KAT7, HEXIM1, AGAP1, TPP1, NR4A1, GRIP1, TOP2A,
MTO1, MLEC, RND2, RAPGEFL1, NUDT16, TIMM13, NAXE, PPP3CA-DT, UBQLN2, SCOC, CSGALNACT1, PPP1R26, ARHGEF4, ALDOC, KIAA1217, TCEAL3, MTUS1, RNF41, SPOCK1, TMEM232, UBTF, PDZD8, FRG1BP, RAD51L3-RFFL, LRRC8E,
ZDHHC12, AMIGO1, INO80B, DHDH

Gene list: TYK-NU.CP-R
cell line derived from ovary (Klijn et al., Nat. Biotechnol., 2015)
